15750623-SuppTable1a
Homo sapiens, Harmonizome dataset GeneSigDB Published Gene Signatures

Study: PMID:15750623
Link: http://genesigdb.org/genesigdb/signaturedetail.jsp?signatureId=15750623-SuppTable1a
Set type: PubMedID
Association: gene-PubMedID associations by PubMedID of publication reporting gene signature
Measurement: association by data aggregation

Genes (58):
SPP1, PPP1R18, OST4, CDK8, MARCKSL1, CD63, DYNLT1, PDGFRA, YBX1, SULF2, EPN2, HSPA14, REV3L, KLF6, HMOX1, CDK1, TAGLN2, LGALS1, SERPINE2, CHST11, RRM2, PPP1R14B, FTL, DBI, NCAPD2,
CDC20, MCAM, TOP2A, TPM1, PCNA, CCND1, CDK4, TPM4, B2M, PBK, RPLP0, PLK1, HLA-DRB5, STAT3, HMGB2, CCND2, CDC42SE1, CD9, C1orf159, EEF1A1, FRMD8, MCM2, FOS, HNRNPA1, RPS27L,
PPFIBP1, RNF213, TMEM176B, MCM3, SDC3, MARCKS, FN1, NIN
